GO term: negative regulation of translational initiation in response to stress
Species: Mus musculus
Database: Gene Ontology annotations
Description: Any process that stops, prevents or reduces the rate of translation initiation as a result of a stimulus indicating the organism is under stress.
Identifier: GO:0032057
Synonyms: down regulation of translation initiation in response to stress; down-regulation of translation initiation in response to stress; downregulation of translation initiation in response to stress
Parent terms: is a negative regulation of translational initiation; part of response to stress
Child terms with annotated genes: negative regulation of translation in response to oxidative stress (1)
Aspect: biological process
Evidence codes: IBA biological aspect of ancestor; IDA direct assay

Genes annotated directly (2):
- Eif2s1 (eukaryotic translation initiation factor 2, subunit 1 alpha): involved in, IDA PMID:12176355
- Eif2ak4 (eukaryotic translation initiation factor 2 alpha kinase 4): involved in, IDA PMID:12176355; IBA

Further genes annotated to more specific terms (1):
Pml
